Relations of Homo sapiens HHLA2 in curated interaction databases, through Pathway Commons

HHLA2 interacts with AQP9 (IntAct/BioGRID) [PMID 32296183]; BRICD5 (IntAct/BioGRID) [PMID 32296183]; BTNL8 (IntAct/BioGRID) [PMID 32296183]; C3orf52 (IntAct/BioGRID) [PMID 32296183]; ERMP1 (IntAct/BioGRID) [PMID 32296183]; FAM3C (IntAct/BioGRID) [PMID 32296183]; HNF1A (BIND) [PMID 14988562]; HNF4A (BIND) [PMID 14988562]; NIPAL4 (IntAct/BioGRID) [PMID 32296183]; NRM (IntAct/BioGRID) [PMID 32296183]; PGA4 (IntAct/BioGRID) [PMID 32296183]; RPRM (IntAct/BioGRID) [PMID 32296183]; SLC38A7 (IntAct) [PMID 32296183]; SLC41A2 (IntAct) [PMID 32296183]; SMCO4 (IntAct/BioGRID) [PMID 32296183]; TMEM140 (IntAct/BioGRID) [PMID 32296183]; TNMD (IntAct/BioGRID) [PMID 32296183]; UNC93B1 (IntAct/BioGRID) [PMID 32296183].